telomere tethering at nuclear periphery
Gallus gallus, Gene Ontology annotations

The process in which a telomere is maintained in a specific location at the nuclear periphery.

Identifier: GO:0034398
Parent terms: is a telomere localization
Child terms with annotated genes: meiotic telomere tethering at nuclear periphery (5)
Aspect: biological process
Evidence codes: IBA biological aspect of ancestor

Genes annotated directly (2):
- NUP160 (nucleoporin 160): involved in, IBA
- NUP98 (nucleoporin 98): involved in, IBA

Further genes annotated to more specific terms (5):
A0A8V0ZMC9 FBXO47 MAJIN SUN1 TERB1
